Organism: Homo sapiens
Source: Orphanet rare diseases and associated genes

Associated genes (1):
- FHL1 (four and a half LIM domains 1): disease-causing germline mutation(s), PMID:18179901

Disease: X-linked scapuloperoneal muscular dystrophy
A rare, genetic, muscular dystrophy disease characterized by the co-occurrence of late onset scapular and peroneal muscle weakness, principally manifesting with distal lower limb and proximal upper limb weakness and scapular winging.
Identifier: ORPHA:431272
Parent terms: is a Late-onset scapuloperoneal muscular dystrophy with hyaline bodies
